# Wolf-Hirschhorn syndrome

Organism: Rattus norvegicus
Source: Rat Genome Database disease ontology annotations
Evidence codes: ISO sequence orthology; ISS sequence or structural similarity

A chromosomal deletion syndrome that is characterized by distinct craniofacial features, hypotonia and intellectual disability and has material basis in a hemizygous deletion of chromosome 4p16.3.

Genes annotated directly (6):
- Cplx1 (complexin 1): ISO from CTD
- Ctbp1 (C-terminal binding protein 1): ISO from CTD; ISO from ClinVar PMID:25741868
- Fgfrl1 (fibroblast growth factor receptor-like 1): ISO from CTD; ISO from ClinVar PMID:25741868; ISS from MouseDO
- Letm1 (leucine zipper and EF-hand containing transmembrane protein 1): ISO from CTD PMID:14706454
- Msx1 (msh homeobox 1): ISO from CTD PMID:14630905
- Nsd2 (nuclear receptor binding SET domain protein 2): ISO from ClinVar PMID:11252005; ISO from CTD PMID:24874954; ISS from MouseDO

Identifier: DOID:0050460
Synonyms: 4p deletion syndrome; 4P PARTIAL MONOSOMY SYNDROME; 4p- Syndrome; CHROMOSOME 4p16.3 DELETION SYNDROME; chromosome 4p deletion syndrome; Chromosome 4p Monosomy
Parent terms: is a chromosomal deletion syndrome; is a Multiple Abnormalities
